RBM18 (Homo sapiens): relations recorded in MSigDB transcription factor motif sets

RBM18 has its expression controlled by ATF2; ATF3; ATF4; CEBPG; CREB1; E4F1; JUN; PAX3; SP1; STAT6.